Organism: Homo sapiens
Source: Harmonizome
curated annotations of genes with biological processes

SUCLA2 (succinyl-CoA pathway; The chemical reactions that utilize succinyl-CoA in the synthesis of protoporphyrin IX. (Gene Ontology, GO_0006781))
SCNN1A, SCNN1B, SCNN1D, SCNN1G (response to aldosterone)
CITED2, DHX37, NR5A1, SOX9, SRY, WT1 (positive regulation of gonad development)
FCSK, FPGT, GFUS, GMDS, SLC35C1 (GDP-L-fucose biosynthetic process; The chemical reactions and pathways resulting in the formation of GDP-L-fucose, a substance composed of L-fucose in glycosidic linkage with guanosine diphosphate. (Gene Ontology, GO_0042350))
HES5, LOC102724023, NOTCH1 (negative regulation of pro-B cell differentiation; Any process that stops, prevents or reduces the frequency, rate or extent of pro-B cell differentiation. (Gene Ontology, GO_2000974))
CLDN15, CLDN2 (regulation of intestinal D-glucose absorption)
MYOZ1, SPAAR (regulation of skeletal muscle tissue regeneration; Any process that modulates the frequency, rate or extent of skeletal muscle. (Gene Ontology, GO_0043416))
EXPH5 (keratinocyte development; The process whose specific outcome is the progression of a keratinocyte over time, from its formation to the mature structure. (Gene Ontology, GO_0003334))
EPHA3, EPHA4 (fasciculation of motor neuron axon; The collection of motor neuron axons into a bundle of rods, known as a fascicle. (Gene Ontology, GO_0097156))
CD9, CNTNAP1, EPB41L3 (paranodal junction assembly; Formation of the junction between an axon and the glial cell that forms the myelin sheath. Paranodal junctions form at each paranode, i.e. at the ends of the unmyelinated nodes of Ranvier. (Gene Ontology, GO_0030913))
RRM1, RRM2, RRM2B (deoxyribose phosphate biosynthetic process; The chemical reactions and pathways resulting in the formation of deoxyribose phosphate, the phosphorylated sugar 2-deoxy-erythro-pentose. (Gene Ontology, GO_0046385))
POU4F2 (negative regulation of amacrine cell differentiation)
ATP2A1, GRK2, TNNT1 (negative regulation of muscle contraction; Any process that stops, prevents, or reduces the frequency, rate or extent of muscle contraction. (Gene Ontology, GO_0045932))
CCR2, PTPRC (regulation of hematopoietic stem cell migration; Any process that modulates the frequency, rate or extent of hematopoietic stem cell migration. (Gene Ontology, GO_2000471))
APLNR, OPRM1 (negative regulation of cAMP-mediated signaling; Any process which stops, prevents, or reduces the frequency, rate or extent of cAMP-mediated signaling, a series of molecular signals in which a cell uses cyclic AMP to convert an extracellular signal into a response. (Gene Ontology, GO_0043951))
E2F8 (cell cycle comprising mitosis without cytokinesis; A mitotic cell cycle in which mitosis is completed but cytokinesis does not occur, resulting in a cell containing multiple nuclei each with a chromosomal complement of the original ploidy (usually 2N). (Gene Ontology, GO_0033301))
SOAT1, STARD4 (cholesterol storage; The accumulation and maintenance in cells or tissues of cholesterol, cholest-5-en-3 beta-ol, the principal sterol of vertebrates and the precursor of many steroids, including bile acids and steroid hormones. (Gene Ontology, GO_0010878))
CPEB4, PICK1, TSC1 (response to decreased oxygen levels; Any process that results in a change in state or activity of a cell or an organism (in terms of movement, secretion, enzyme production, gene expression, etc.) as a result of a stimulus reflecting a decline in the level of oxygen. (Gene Ontology, GO_0036293))
DPYD, DPYS (uracil catabolic process; The chemical reactions and pathways resulting in the breakdown of uracil, 2,4-dioxopyrimidine, one of the pyrimidine bases occurring in RNA, but not in DNA. (Gene Ontology, GO_0006212))
AKT1, IL18, IL18R1, IL18RAP, PDGFB, PIK3R1 (interleukin-18-mediated signaling pathway; A series of molecular signals initiated by the binding of interleukin-18 to a receptor on the surface of a cell, and ending with regulation of a downstream cellular process, e.g. transcription. (Gene Ontology, GO_0035655))
EPPK1, PTEN (negative regulation of keratinocyte migration)
TNFSF4 (T-helper 2 cell activation; The change in morphology and behavior of a T helper 2 cell resulting from exposure to a mitogen, cytokine, chemokine, cellular ligand, or an antigen for which it is specific. (Gene Ontology, GO_0035712))
HMGA2 (mesodermal-endodermal cell signaling; Any process that mediates the transfer of information from mesodermal cells to endodermal cells. (Gene Ontology, GO_0003131))
PRKCD (positive regulation of glucosylceramide catabolic process; Any process that activates or increases the frequency, rate or extent of glucosylceramide catabolic process. (Gene Ontology, GO_2000753))
BMPR2 (regulation of lung blood pressure; The process that modulates the force with which blood travels through the lungs. The process is controlled by a balance of processes that increase pressure and decrease pressure. (Gene Ontology, GO_0014916))
RAB27A, RAB33B (regulation of constitutive secretory pathway; Any process that modulates the frequency, rate or extent of constitutive secretory pathway. (Gene Ontology, GO_1903433))
CDT1, KAT7, MAPK13 (response to sorbitol; Any process that results in a change in state or activity of a cell or an organism (in terms of movement, secretion, enzyme production, gene expression, etc.) as a result of a sorbitol stimulus. (Gene Ontology, GO_0072708))
HLA-G (peripheral B cell tolerance induction)
RGS14 (zygote asymmetric cell division; The division of the zygote into two daughter cells that will adopt developmentally distinct potentials. (Gene Ontology, GO_0010070))
PEX16, PEX19, PEX3, PEX5, RAB8B (protein import into peroxisome membrane; The targeting of proteins into the peroxisomal membrane. The process is not well understood, but both signals and mechanism differ from those involved in peroxisomal matrix protein import. (Gene Ontology, GO_0045046))

Collection: GO Biological Process Annotations 2025
